Organism: Xenopus tropicalis
Source: Alliance of Genome Resources disease annotations
Evidence codes: IEA electronic annotation

Associated genes (35):
- foxp3 (forkhead box P3): marker via orthology, IEA based on Foxp3 (Rno)
- tnf (tumor necrosis factor): marker via orthology, IEA based on Tnf (Rno)
- LOC100485927 (toll-like receptor 2 type-2): marker via orthology, IEA based on Tlr2 (Rno)
- ptgs1 (prostaglandin-endoperoxide synthase 1): marker via orthology, IEA based on Ptgs1 (Rno)
- app (amyloid beta precursor protein): implicated via orthology, IEA based on App (Rno)
- LOC116408899 (collagenase 3-like): marker via orthology, IEA based on Mmp7 (Rno)
- LOC101731804 (collagenase 3-like): marker via orthology, IEA based on Mmp7 (Rno)
- LOC116408605 (interstitial collagenase-like): marker via orthology, IEA based on Mmp7 (Rno)
- LOC101732468 (hepatitis A virus cellular receptor 1 homolog): marker via orthology, IEA based on Havcr2 (Rno)
- mmp9.2 (matrix metallopeptidase 9 gene 2): marker via orthology, IEA based on Mmp9 (Rno)
- ptgs2 (prostaglandin-endoperoxide synthase 2): marker via orthology, IEA based on Ptgs2 (Rno)
- anxa1.3 (annexin A1 gene 3): marker via orthology, IEA based on Anxa1 (Rno)
- anxa1 (annexin A1 gene 1): marker via orthology, IEA based on Anxa1 (Rno)
- LOC105946938 (interleukin-1 beta-like): marker via orthology, IEA based on Il1b (Rno)
- cd14 (CD14 molecule): marker via orthology, IEA based on Cd14 (Rno)
- il1b (interleukin 1 beta): marker via orthology, IEA based on Il1b (Rno)
- LOC116408033 (interferon omega-1-like): implicated via orthology, IEA based on Ifnb1 (Rno)
- epas1 (endothelial PAS domain protein 1): marker via orthology, IEA based on Epas1 (Rno)
- epo (erythropoietin): marker via orthology, IEA based on Epo (Rno)
- dhodh (dihydroorotate dehydrogenase (quinone)): implicated via orthology, IEA based on Dhodh (Rno)
- LOC116408897 (collagenase 3-like): marker via orthology, IEA based on Mmp7 (Rno)
- nos2 (nitric oxide synthase 2): marker via orthology, IEA based on Nos2 (Rno)
- rhoa.2 (ras homolog gene family, member A, gene 2): marker via orthology, IEA based on Rhoa (Rno)
- rhoc (ras homolog family member C): marker via orthology, IEA based on Rhoa (Rno)
- cd40 (CD40 molecule, TNF receptor superfamily member 5): marker via orthology, IEA based on Cd40 (Rno)
- tlr9 (toll like receptor 9): marker via orthology, IEA based on Tlr9 (Rno)
- aif1l (allograft inflammatory factor 1-like): marker via orthology, IEA based on Aif1 (Rno)
- tlr2 (toll like receptor 2): marker via orthology, IEA based on Tlr2 (Rno)
- cav1 (caveolin 1): marker via orthology, IEA based on Cav1 (Rno)
- dcc (DCC netrin 1 receptor): marker via orthology, IEA based on Dcc (Rno)
- cd59 (CD59 molecule (CD59 blood group)): marker via orthology, IEA based on Cd59b (Rno)
- mmp7 (matrix metallopeptidase 7): marker via orthology, IEA based on Mmp7 (Rno)
- hif1a (hypoxia inducible factor 1 subunit alpha): marker via orthology, IEA based on Hif1a (Rno)
- cd40lg (CD40 ligand (TNF superfamily, member 5, hyper-IgM syndrome)): marker via orthology, IEA based on Cd40lg (Rno)
- hmgcr (3-hydroxy-3-methylglutaryl-CoA reductase): implicated via orthology, IEA based on Hmgcr (Rno)

Further genes annotated to more specific terms (139):
- abcc9 (ATP binding cassette subfamily C member 9)
- agt (angiotensinogen)
- akap12 (A-kinase anchoring protein 12)
- amigo3 (adhesion molecule with Ig-like domain 3)
- apoa1 (apolipoprotein A-I)
- apoe (apolipoprotein E)
- bag1 (BAG cochaperone 1)
- bdkrb2 (bradykinin receptor B2)
- bdnf (brain-derived neurotrophic factor)
- bloc1s2 (biogenesis of lysosomal organelles complex-1, subunit 2)
- c3 (complement C3)
- ca3 (carbonic anhydrase III)
- cacna1h (calcium channel, voltage-dependent, T type, alpha 1H subunit)
- cacna1i (calcium channel, voltage-dependent, T type, alpha 1I subunit)
- capn1 (calpain 1, (mu/I) large subunit)
- capn2 (calpain 2)
- casp1 (caspase 1)
- casp10 (caspase 10)
- casp3.2 (caspase 3, gene 2)
- casp7 (caspase 7)
- casp8 (caspase 8)
- cat (catalase, gene 1)
- cat.2 (catalase, gene 2)
- cat.3 (catalase, gene 3)
- ccl5 (chemokine (C-C motif) ligand 5)
- cdkn1b (cyclin-dependent kinase inhibitor 1B (p27, Kip1))
- cers2 (ceramide synthase 2)
- cnr2 (cannabinoid receptor 2)
- comp (cartilage oligomeric matrix protein)
- crcp (CGRP receptor component)
- creb1 (cAMP responsive element binding protein 1)
- crh (corticotropin releasing hormone)
- crh.2 (corticotropin releasing hormone gene 2)
- crlf2 (cytokine receptor like factor 2)
- cyp11a1 (cytochrome P450 family 11 subfamily A member 1)
- cyp17a1 (cytochrome P450 family 17 subfamily A member 1)
- dbn1 (drebrin 1)
- egfr (epidermal growth factor receptor)
- elavl4 (ELAV like neuron-specific RNA binding protein 4)
- erbb2 (erb-b2 receptor tyrosine kinase 2)
- erbb3 (erb-b2 receptor tyrosine kinase 3)
- erbb4 (erb-b2 receptor tyrosine kinase 4)
- fas (Fas cell surface death receptor)
- fgfr1 (fibroblast growth factor receptor 1)
- fto (FTO alpha-ketoglutarate dependent dioxygenase)
- fubp1 (far upstream element binding protein 1)
- gc (group-specific component (vitamin D binding protein))
- gch1 (GTP cyclohydrolase 1)
- gdnf (glial cell derived neurotrophic factor)
- gfra1 (GDNF family receptor alpha 1)
- gfra3 (GDNF family receptor alpha 3)
- gpx3 (glutathione peroxidase 3)
- grin1 (glutamate ionotropic receptor NMDA type subunit 1)
- grin2b (glutamate receptor, ionotropic, N-methyl D-aspartate 2B)
- gsk3b (glycogen synthase kinase 3 beta)
- hgf (hepatocyte growth factor)
- hmgb1 (high mobility group box 1)
- hmox1 (heme oxygenase 1)
- hrh3 (histamine receptor H3)
- il10 (interleukin 10)
- il6 (interleukin 6)
- il6r (interleukin 6 receptor)
- jak1 (Janus kinase 1 (a protein tyrosine kinase))
- jam3 (junctional adhesion molecule 3)
- jun (jun proto-oncogene)
- kars1 (lysyl-tRNA synthetase 1)
- kcnc4 (potassium channel, voltage gated Shaw related subfamily C, member 4)
- kcnj11 (potassium inwardly rectifying channel subfamily J member 11)
- kcnj8 (potassium inwardly rectifying channel subfamily J member 8)
- lamp2 (lysosomal-associated membrane protein 2)
- LOC100488960 (metallothionein)
- LOC100491968 (complement C3)
- LOC100492134 (complement C3)
- LOC100492966 (A.superbus venom factor 1)
- LOC100493121 (myosin-4)
- LOC100494743 (intercellular adhesion molecule 5)
- LOC100494903 (intercellular adhesion molecule 5)
- LOC100495212 (myosin-4-like)
- LOC100497762 (complement C3)
- LOC100497914 (complement C3)
- LOC101734099 (complement C3)
- LOC108644500 (intercellular adhesion molecule 3)
- LOC108646250 (complement C3)
- lrp1 (LDL receptor related protein 1)
- mag (myelin associated glycoprotein)
- map2 (microtubule associated protein 2)
- mc4r (melanocortin 4 receptor)
- mpz (myelin protein zero)
- mt3 (metallothionein-like)
- mtor (mechanistic target of rapamycin kinase)
- myh13 (myosin, heavy chain 13, skeletal muscle)
- myh3 (myosin, heavy chain 3, skeletal muscle, embryonic)
- myh7l (myosin, heavy chain 7, cardiac muscle, beta)
- nefh (neurofilament heavy chain)
- nefl (neurofilament light chain)
- nefm (neurofilament medium chain)
- nf1 (neurofibromin 1)
- nfkbia (NFKB inhibitor alpha)
- ngfr (nerve growth factor receptor)
- nlgn2 (neuroligin 2)
- nlgn3 (neuroligin 3)
- nos1ap (nitric oxide synthase 1 adaptor protein)
- npy (neuropeptide Y)
- nrg1 (neuregulin 1)
- nts (neurotensin)
- oprl1 (opiate receptor-like 1)
- oprm1 (opioid receptor, mu 1)
- pcna (proliferating cell nuclear antigen)
- pcsk5 (proprotein convertase subtilisin/kexin type 5)
- pdgfra (platelet derived growth factor receptor alpha)
- pdgfrb (platelet-derived growth factor receptor, beta polypeptide)
- plat (plasminogen activator, tissue)
- pmp22 (peripheral myelin protein 22)
- ppargc1a (PPARG coactivator 1 alpha)
- ptafr (platelet activating factor receptor)
- ptn (pleiotrophin)
- qars1 (glutaminyl-tRNA synthetase 1)
- ran (RAN, member RAS oncogene family)
- ranbp1 (RAN binding protein 1)
- rangap1 (Ran GTPase activating protein 1)
- rchy1 (ring finger and CHY zinc finger domain containing 1)
- rgma (repulsive guidance molecule BMP co-receptor a)
- rgs4 (regulator of G-protein signaling 4)
- rpsa (ribosomal protein SA)
- septin9 (septin 9)
- serpine1 (serpin peptidase inhibitor, clade E (nexin, plasminogen activator inhibitor type 1), member 1)
- serpinf1 (serpin peptidase inhibitor, clade F (alpha-2 antiplasmin, pigment epithelium derived factor), member 1)
- sigmar1 (sigma non-opioid intracellular receptor 1)
- slc17a7 (solute carrier family 17 (vesicular glutamate transporter), member 7)
- slc17a8 (solute carrier family 17 (vesicular glutamate transporter), member 8)
- snw1 (SNW domain containing 1)
- sod1 (superoxide dismutase 1)
- sox2 (SRY-box 2)
- src (SRC proto-oncogene, non-receptor tyrosine kinase)
- timp3 (TIMP metallopeptidase inhibitor 3)
- tnfrsf1a (TNF receptor superfamily member 1A)
- trpv1 (transient receptor potential cation channel, subfamily V, member 1)
- ttr (transthyretin)
- XB5857568 (provisional ortholog of apolipoprotein A1)

Disease: neuritis
A general term indicating inflammation of a peripheral or cranial nerve. Clinical manifestation may include PAIN; PARESTHESIAS; PARESIS; or HYPESTHESIA.
Identifier: DOID:1803
Synonyms: neuritides; Peripheral Neuritides; Peripheral Neuritis; Polyneuritides; Polyneuritis; Sensory Neuritides
Parent terms: is a peripheral nervous system disease; is a neuropathy; is a Inflammation
Child terms with annotated genes: mononeuritis (143); brachial plexus neuritis (1)
